Gene set: GOBP_CORNEA_DEVELOPMENT_IN_CAMERA_TYPE_EYE
Species: Homo sapiens
Database: MSigDB 2026.2.Hs, GO biological process
Description: cornea development in camera-type eye
Exact source: GO:0061303

Members (10):
- PRICKLE1 (prickle planar cell polarity protein 1)
- KRT12 (keratin 12)
- WNT6 (Wnt family member 6)
- WNT2B (Wnt family member 2B)
- WNT9B (Wnt family member 9B)
- ANGPTL7 (angiopoietin like 7)
- PAX6 (paired box 6)
- FOXE3 (forkhead box E3)
- WNT9A (Wnt family member 9A)
- SOX11 (SRY-box transcription factor 11)
